Organism: Homo sapiens
Source: Harmonizome dataset Rummagene Transcription Factor Associations 2026
Set type: transcription factor
Association: gene-transcription factor associations from automated text-mining of biomedical literature
Measurement: association by text-mining

Genes (24):
- ABCB4 (ATP binding cassette subfamily B member 4)
- ABHD5 (abhydrolase domain containing 5, lysophosphatidic acid acyltransferase)
- ARHGDIG (Rho GDP dissociation inhibitor gamma)
- BLTP3A (bridge-like lipid transfer protein family member 3A)
- BTN3A2 (butyrophilin subfamily 3 member A2)
- C2CD2L (C2CD2 like)
- C5orf22 (chromosome 5 open reading frame 22)
- CYP1B1 (cytochrome P450 family 1 subfamily B member 1)
- FAM234A (family with sequence similarity 234 member A)
- FCER2 (Fc epsilon receptor II)
- FLVCR2 (FLVCR choline and putative heme transporter 2)
- KLHL34 (kelch like family member 34)
- LCA5 (lebercilin LCA5)
- LONRF3 (LON peptidase N-terminal domain and ring finger 3)
- LPL (lipoprotein lipase)
- LYSMD1 (LysM domain containing 1)
- NDOR1 (NADPH dependent diflavin oxidoreductase 1)
- PBX1 (PBX homeobox 1)
- RAC2 (Rac family small GTPase 2)
- SENP1 (SUMO specific peptidase 1)
- SEPTIN5 (septin 5)
- SLC13A4 (solute carrier family 13 member 4)
- TGFBR3L (transforming growth factor beta receptor 3 like)
- TNFRSF10A (TNF receptor superfamily member 10a)

Gene set: PMC7616986-EMS181817-supplement-Supplemenatry_tables.pdf-196-ZNF529_AS1_ZNF529
Study: PMC7616986
